microRNA set: Glul
Species: Mus musculus
Database: miEAA, miRTarBase mature

microRNAs (8):
mmu-miR-129-5p, mmu-miR-155-5p, mmu-miR-340-5p, mmu-miR-1892, mmu-miR-450b-3p, mmu-miR-758-3p, mmu-miR-7b-5p, mmu-miR-3100-5p
